CAV3
Homo sapiens, Harmonizome dataset Pathway Commons Protein-Protein Interactions

caveolin 3. This gene encodes a caveolin family member, which functions as a component of the caveolae plasma membranes found in most cell types. Caveolin proteins are proposed to be scaffolding proteins for organizing and concentrating certain caveolin-interacting molecules. Mutations identified in this gene lead to interference with protein oligomerization or intra-cellular routing, disrupting caveolae formation and resulting in Limb-Girdle muscular dystrophy type-1C (LGMD-1C), hyperCKemia or rippling muscle disease (RMD). Alternative splicing has been identified for this locus, with inclusion or exclusion of a differentially spliced intron. In addition, transcripts utilize multiple polyA sites and contain two potential translation initiation sites. [provided by RefSeq, Jul 2008] (NCBI Entrez Gene Database, 859)

Link: http://www.ncbi.nlm.nih.gov/gene/859
Set type: interacting protein
Association: protein-protein associations from low-throughput or high-throughput protein-protein interaction data
Measurement: association by data aggregation

Genes (21):
SUMO3 SLC8A1 PDGFRB PDGFRA ADRB2 KCNMA1 PTGES3 NOS1 CAVIN3 SUMO2 SLC22A11 JPH2 INSR KCNH2 DAG1 SCN5A DYSF PFKM NEDD4L EGFR PCBP1
